Organism: Homo sapiens
Source: Harmonizome dataset Reactome Pathways 2014
Set type: pathway

Genes (15):
- AP2A1 (adaptor related protein complex 2 subunit alpha 1)
- AP2A2 (adaptor related protein complex 2 subunit alpha 2)
- AP2B1 (adaptor related protein complex 2 subunit beta 1)
- AP2M1 (adaptor related protein complex 2 subunit mu 1)
- AP2S1 (adaptor related protein complex 2 subunit sigma 1)
- ARRB2 (arrestin beta 2)
- CLTA (clathrin light chain A)
- CLTB (clathrin light chain B)
- CLTC (clathrin heavy chain)
- DVL2 (dishevelled segment polarity protein 2)
- FZD4 (frizzled class receptor 4)
- PRKCA (protein kinase C alpha)
- PRKCB (protein kinase C beta)
- PRKCG (protein kinase C gamma)
- WNT5A (Wnt family member 5A)

Gene list: WNT5A-dependent internalization of FZD4
Link: http://www.reactome.org/PathwayBrowser/#/R-HSA-5099900
